Organism: Rattus norvegicus
Source: Rat Genome Database disease ontology annotations
Evidence codes: ISO sequence orthology

Genes annotated directly (1):
- Cd28 (Cd28 molecule): ISO from ClinVar; ISO from OMIM

Disease: immunodeficiency 123
A T cell deficiency that is characterized by the onset of HPV-related common cutaneous warts in the first decade of life and that has material basis in homozygous mutation in the CD28 gene on chromosome 2q33.
Identifier: DOID:0061089
Synonyms: IMD123; immunodeficiency 123 with HPV-related verrucosis
Parent terms: is a autosomal recessive disease; is a T cell deficiency
